Compound: VASOACTIVE INTESTINAL PEPTIDE
Organism: Homo sapiens
Source: DGIdb

Targets (8):
- ADRA1A (adrenoceptor alpha 1A): inhibitor; ChEMBL
- ADRA1B (adrenoceptor alpha 1B): inhibitor; ChEMBL
- ADRA1D (adrenoceptor alpha 1D): inhibitor; ChEMBL
- ADRA2A (adrenoceptor alpha 2A): inhibitor; ChEMBL
- ADRA2B (adrenoceptor alpha 2B): inhibitor; ChEMBL
- ADRA2C (adrenoceptor alpha 2C): inhibitor; ChEMBL
- VIPR1 (vasoactive intestinal peptide receptor 1): TTD, TdgClinicalTrial
- VIPR2 (vasoactive intestinal peptide receptor 2): TdgClinicalTrial
